Organism: Rattus norvegicus
Source: Rat Genome Database Pathway Ontology annotations
Evidence codes: ISO sequence orthology

Genes annotated directly: ISO from PID (49):
- Abcc1 (ATP binding cassette subfamily C member 1)
- Akt1 (AKT serine/threonine kinase 1)
- Akt3 (AKT serine/threonine kinase 3)
- Cdc42 (cell division cycle 42)
- Cdh5 (cadherin 5)
- Cxcr4 (C-X-C motif chemokine receptor 4)
- Elk1 (ETS transcription factor ELK1)
- Flt1 (Fms related receptor tyrosine kinase 1)
- Fos (Fos proto-oncogene, AP-1 transcription factor subunit)
- Gna11 (G protein subunit alpha 11)
- Gna12 (G protein subunit alpha 12)
- Gna13 (G protein subunit alpha 13)
- Gna14 (G protein subunit alpha 14)
- Gna15 (G protein subunit alpha 15)
- Gnai1 (G protein subunit alpha i1)
- Gnai2 (G protein subunit alpha i2)
- Gnai3 (G protein subunit alpha i3)
- Gnao1 (G protein subunit alpha o1)
- Gnaq (G protein subunit alpha q)
- Gnaz (G protein subunit alpha z)
- Irs1 (insulin receptor substrate 1)
- Itgav (integrin subunit alpha V)
- Itgb3 (integrin subunit beta 3)
- Jak2 (Janus kinase 2)
- Jun (Jun proto-oncogene, AP-1 transcription factor subunit)
- Kdr (kinase insert domain receptor)
- Mapk1 (mitogen activated protein kinase 1)
- Mapk14 (mitogen activated protein kinase 14)
- Mapk3 (mitogen activated protein kinase 3)
- Mapk8 (mitogen-activated protein kinase 8)
- Pak1 (p21 (RAC1) activated kinase 1)
- Pdgfb (platelet derived growth factor subunit B)
- Pdgfrb (platelet derived growth factor receptor beta)
- Plcb2 (phospholipase C, beta 2)
- Plcg1 (phospholipase C, gamma 1)
- Ptgs2 (prostaglandin-endoperoxide synthase 2)
- Rac1 (Rac family small GTPase 1)
- Rhoa (ras homolog family member A)
- S1pr1 (sphingosine-1-phosphate receptor 1)
- S1pr2 (sphingosine-1-phosphate receptor 2)
- S1pr3 (sphingosine-1-phosphate receptor 3)
- S1pr4 (sphingosine-1-phosphate receptor 4)
- S1pr5 (sphingosine-1-phosphate receptor 5)
- Sgpl1 (sphingosine-1-phosphate lyase 1)
- Sgpp1 (sphingosine-1-phosphate phosphatase 1)
- Sphk1 (sphingosine kinase 1)
- Sphk2 (sphingosine kinase 2)
- Src (SRC proto-oncogene, non-receptor tyrosine kinase)
- Vegfa (vascular endothelial growth factor A)

Pathway: sphingosine 1-phosphate signaling pathway
Sphingosine 1-phosphate (S1P), a sphingolipid metabolite, can signal intracellularly as a second messenger or extracellularly as a ligand for five G-protein-coupled receptors. The S1P pathway plays important roles in processes such as cell migration, proliferation and survival. The five receptors engage similar G-proteins but their expression varies.
Identifier: PW:0000960
Parent terms: is a signaling pathway involving second messengers; is a lipid signaling pathway
